Relations of Homo sapiens PEF1 in curated interaction databases, through Pathway Commons

PEF1 interacts with AAR2 (BioGRID) [PMID 28515276]; ACBD3 (IntAct) [PMID 23572552]; AKAP8L (IntAct/BioGRID) [PMID 32296183]; AKR7L (BioGRID) [PMID 33961781]; ANKRD10 (IntAct/BioGRID) [PMID 32296183]; ANXA11 (BioGRID) [PMID 26344197]; ARIH1 (BioGRID) [PMID 27716508]; BAG3 (BioGRID) [PMID 23824909]; BAG4 (IntAct/BioGRID) [PMID 32296183]; BAG6 (BioGRID) [PMID 27716508]; BIRC3 (BioGRID) [PMID 30948266]; BPIFA1 (IntAct/BioGRID) [PMID 32296183]; BRD2 (BioGRID) [PMID 30554943]; BRD4 (BioGRID) [PMID 30554943]; BRME1 (IntAct) [PMID 16189514]; CALCOCO2 (IntAct/BioGRID) [PMID 16189514, 21516116, 25416956]; CCNF (BioGRID) [PMID 33729478, 36114006]; CEP128 (IntAct/BioGRID) [PMID 26638075]; CEP164 (IntAct/BioGRID) [PMID 26638075]; CEP55 (IntAct/BioGRID) [PMID 25416956, 32296183]; CFAP68 (IntAct/BioGRID) [PMID 32296183]; CFTR (IntAct) [PMID 36012204]; CHMP4B (BioGRID) [PMID 31586073]; CIT (BioGRID) [PMID 31586073]; CTAG1A (IntAct/BioGRID) [PMID 32296183].
PEF1 interacts with CTAG1B (IntAct/BioGRID) [PMID 32296183]; CUL3 (IntAct/BioGRID) [PMID 21145461, 27716508, 35120648]; DAZAP2 (IntAct/BioGRID) [PMID 16189514, 19060904, 32296183]; DMRTB1 (IntAct/BioGRID) [PMID 21516116]; DNM2 (IntAct) [PMID 16169070]; EFTUD2 (BioGRID) [PMID 28515276]; EGLN3 (BioGRID) [PMID 26972000]; EIF4G1 (IntAct/BioGRID) [PMID 32296183]; ENO1 (BioGRID) [PMID 26344197]; ETFA (BioGRID) [PMID 26344197]; EWSR1 (IntAct/BioGRID) [PMID 25416956]; FAM168A (IntAct/BioGRID) [PMID 32296183]; FASN (BioGRID) [PMID 26344197, 27716508]; FBXL17 (BioGRID) [PMID 27716508]; FOXR2 (IntAct/BioGRID) [PMID 25416956, 31515488, 32296183]; GPI (BioGRID) [PMID 26344197]; GRN (BioGRID) [PMID 33961781]; H2AC21 (IntAct/BioGRID) [PMID 26186194, 28514442]; H2AX (IntAct/BioGRID) [PMID 20000738]; HEMK1 (IntAct/BioGRID) [PMID 32296183]; HGS (IntAct/BioGRID) [PMID 25416956]; HNF4A (BIND) [PMID 14988562]; HYDIN (IntAct/BioGRID) [PMID 32296183]; INCA1 (IntAct/BioGRID) [PMID 32296183]; IPP (BioGRID) [PMID 33961781].
PEF1 interacts with KIAA0930 (IntAct/BioGRID) [PMID 26186194, 28514442, 33961781]; KIF14 (BioGRID) [PMID 31586073]; KLHL12 (IntAct/BioGRID) [PMID 16189514, 25416956, 27716508, 30190310, 32296183, 35120648]; KLHL26 (BioGRID) [PMID 27716508]; KRTAP12-1 (IntAct/BioGRID) [PMID 32296183]; KRTAP15-1 (IntAct/BioGRID) [PMID 32296183]; KRTAP19-1 (IntAct/BioGRID) [PMID 32296183]; LAMTOR3 (BioGRID) [PMID 22939629]; MAP1LC3A (IntAct) [PMID 20562859]; MAP1LC3B (IntAct/BioGRID) [PMID 20562859, 31006538]; MED25 (IntAct/BioGRID) [PMID 32296183]; METTL15 (IntAct/BioGRID) [PMID 32296183]; NF2 (BioGRID) [PMID 26549023]; NR0B2 (BioGRID) [PMID 21988832]; NUDCD3 (BioGRID) [PMID 27716508, 33961781]; P4HA1 (BioGRID) [PMID 27716508]; P4HB (BioGRID) [PMID 27716508]; PDCD6 (IntAct/BioGRID) [PMID 11278427, 16189514, 21516116, 21988832, 25416956, 26344197 and 5 more]; PDCD6IP (BioGRID) [PMID 22939629, 26344197]; PIH1D1 (BioGRID) [PMID 28515276]; PLEKHA4 (BioGRID) [PMID 31091453]; PPM1A (BioGRID) [PMID 27716508]; RAF1 (IntAct) [PMID 37045861]; RHBDD1 (BioGRID) [PMID 33961781]; SEC16A (BioGRID) [PMID 27716508].
PEF1 interacts with SEC23A (BioGRID) [PMID 27716508]; SEC24A (IntAct/BioGRID) [PMID 32296183]; SEC31A (BioGRID) [PMID 27716508, 35120648]; SMU1 (BioGRID) [PMID 37689310]; SMUG1 (IntAct/BioGRID) [PMID 32296183]; SOHLH1 (IntAct/BioGRID) [PMID 32296183]; SPAG8 (IntAct/BioGRID) [PMID 32296183]; SPG21 (IntAct/BioGRID) [PMID 32296183]; STH (IntAct/BioGRID) [PMID 32296183]; SUCLG2 (BioGRID) [PMID 26344197]; TFG (IntAct/BioGRID) [PMID 25416956, 32296183]; TNIP2 (BioGRID) [PMID 27609421]; TRIM67 (BioGRID) [PMID 36215168]; UBC (BioGRID) [PMID 16196087, 27716508]; UBQLN2 (BioGRID) [PMID 33277362]; USP9X (BioGRID) [PMID 35120648]; VPS37C (IntAct/BioGRID) [PMID 32296183]; WWOX (IntAct/BioGRID) [PMID 30619736, 32296183]; WWP2 (BioGRID) [PMID 31048545]; ZFYVE16 (BioGRID) [PMID 34761192]; ZIC1 (IntAct/BioGRID) [PMID 32296183]; ZRANB1 (BioGRID) [PMID 35944360].
PEF1 is in a complex with CUL3 (CORUM) [PMID 27716508]; KLHL12 (CORUM) [PMID 27716508]; PDCD6 (CORUM) [PMID 11278427, 27716508].